MPP5
Homo sapiens, Enrichr library BioPlex 2017

Set type: proteins that physically interact with the named protein or belong to its complex
Resource: http://bioplex.hms.harvard.edu/

Genes (17):
- ALOX5 (arachidonate 5-lipoxygenase)
- AMOT (angiomotin)
- AMOTL1 (angiomotin like 1)
- AMOTL2 (angiomotin like 2)
- GAK (cyclin G associated kinase)
- HOMER3 (homer scaffold protein 3)
- LIN7A (lin-7 cell polarity scaffold A)
- LIN7B (lin-7 cell polarity scaffold B)
- LIN7C (lin-7 cell polarity scaffold C)
- MPDZ (multiple PDZ domain crumbs cell polarity complex component)
- PATJ (PATJ crumbs cell polarity complex component)
- PCDHAC2 (protocadherin alpha subfamily C, 2)
- RNF19B (ring finger protein 19B)
- RPH3A (rabphilin 3A)
- SH3KBP1 (SH3 domain containing kinase binding protein 1)
- STXBP4 (syntaxin binding protein 4)
- YAP1 (Yes1 associated transcriptional regulator)
